Organism: Rattus norvegicus
Source: miEAA, miRWalk GO mature

microRNAs (29):
- rno-let-7a-5p
- rno-miR-1-3p
- rno-miR-124-3p
- rno-miR-127-3p
- rno-miR-132-3p
- rno-miR-133a-3p
- rno-miR-133b-3p
- rno-miR-145-5p
- rno-miR-146a-5p
- rno-miR-182
- rno-miR-18a-5p
- rno-miR-190a-5p
- rno-miR-23b-3p
- rno-miR-27a-3p
- rno-miR-27b-3p
- rno-miR-290
- rno-miR-29a-3p
- rno-miR-30a-5p
- rno-miR-30b-5p
- rno-miR-30c-5p
- rno-miR-30d-5p
- rno-miR-30e-5p
- rno-miR-31a-5p
- rno-miR-338-3p
- rno-miR-34a-5p
- rno-miR-383-5p
- rno-miR-499-5p
- rno-miR-96-5p
- rno-miR-9a-5p

microRNA set: GO0003677 dna binding
